Febrile status epilepticus
Homo sapiens, Human Phenotype Ontology gene annotations

A seizure lasting 30 minutes without fully regaining consciousness, provoked by fever (temperature greater than 38.0 degrees Celcius) at the time of seizure-onset, without a prior history of afebrile seizure and with no evidence of an acute central nervous system infection or insult.

Identifier: HP:0032656
Synonyms: Fever-induced status epilepticus
Parent terms: is a Status epilepticus; is a Complex febrile seizure

Genes with this phenotype in their diseases (2):
- SLC25A12 (solute carrier family 25 member 12): developmental and epileptic encephalopathy, 39 (OMIM:612949, 1/2)
- JKAMP (JNK1/MAPK8 associated membrane protein): neurodevelopmental disorder with seizures and impaired intellectual and language development (OMIM:621533, 1/1)

Genes in whose patients this phenotype was looked for and not seen (1):
- RNU2-2 (RNA, U2 small nuclear 2): developmental and epileptic encephalopathy 119 (OMIM:621304, 0/1)
